GO term: mitochondrial translation
Species: Canis lupus familiaris
Database: Gene Ontology annotations
Description: The chemical reactions and pathways resulting in the formation of a protein in a mitochondrion. This is a ribosome-mediated process in which the information in messenger RNA (mRNA) is used to specify the sequence of amino acids in the protein; the mitochondrion has its own ribosomes and transfer RNAs, and uses a genetic code that differs from the nuclear code.
Identifier: GO:0032543
Synonyms: mitochondrial protein anabolism; mitochondrial protein biosynthesis; mitochondrial protein formation; mitochondrial protein synthesis; mitochondrial protein translation
Parent terms: is a translation; part of mitochondrial gene expression
Child terms with annotated genes: mitochondrial translational initiation (2); mitochondrial translational elongation (7); mitochondrial translational termination (4); tRNA aminoacylation for mitochondrial protein translation (7)
Aspect: biological process
Evidence codes: IBA biological aspect of ancestor; IEA electronic annotation; ISS sequence or structural similarity

Genes annotated directly (3):
- MRPL43 (mitochondrial ribosomal protein L43): involved in, IEA; IBA
- PTCD3 (pentatricopeptide repeat domain 3): involved in, IEA; IBA
- TUFM (Tu translation elongation factor, mitochondrial): involved in, ISS

Genes annotated directly: involved in, IEA (21):
- GADD45GIP1 (GADD45G interacting protein 1)
- FASTKD2 (FAST kinase domains 2)
- A0A8I3Q698
- MRPL16 (mitochondrial ribosomal protein L16)
- GATB (glutamyl-tRNA amidotransferase subunit B)
- MTG1 (mitochondrial ribosome associated GTPase 1)
- MRPS18B (mitochondrial ribosomal protein S18B)
- MRPL52 (mitochondrial ribosomal protein L52)
- MRPL23 (mitochondrial ribosomal protein L23)
- MRPS35 (mitochondrial ribosomal protein S35)
- MRPS27 (mitochondrial ribosomal protein S27)
- TSFM (Ts translation elongation factor, mitochondrial)
- CHCHD1 (coiled-coil-helix-coiled-coil-helix domain containing 1)
- A0A8I3S0L7
- MRPS15 (mitochondrial ribosomal protein S15)
- DAP3 (death associated protein 3)
- MRPL57 (mitochondrial ribosomal protein L57)
- MRPS18A (mitochondrial ribosomal protein S18A)
- HARS1 (histidyl-tRNA synthetase 1)
- MRPS18C (mitochondrial ribosomal protein S18C)
- MRPS17L (mitochondrial ribosomal protein S17 like)

Genes annotated directly: involved in, IBA; IEA (10):
- QRSL1 (glutaminyl-tRNA amidotransferase subunit QRSL1)
- GFM2 (GTP dependent ribosome recycling factor mitochondrial 2)
- MRPS34 (mitochondrial ribosomal protein S34)
- RARS2 (arginyl-tRNA synthetase 2, mitochondrial)
- IARS2 (isoleucyl-tRNA synthetase 2, mitochondrial)
- GATC (glutamyl-tRNA amidotransferase subunit C)
- LARS2 (leucyl-tRNA synthetase 2, mitochondrial)
- MRPS28 (mitochondrial ribosomal protein S28)
- MRPL2 (mitochondrial ribosomal protein L2)
- MRPL47 (mitochondrial ribosomal protein L47)

Genes annotated directly: involved in, IBA (11):
A0A8I3NG76, A0A8I3RRS8, A0A8I3S5D6, A0A8I3S5U4, LOC119868860, LOC119868876, MRPL32, MRPL48, MRPL9, MRPS14, MRPS25

Further genes annotated to more specific terms (17):
A0A8I3NNB4 A0A8I3PSZ3 AARS2 DARS2 EARS2 GARS1 GFM1 MRPL44 MRPL58 MTIF2 MTIF3 MTRES1 MTRF1 MTRF1L MTRFR SARS2 WARS2
